# Kinome_460

Organism: Homo sapiens
Source: DSigDB
Evidence: kinase inhibitor profiling, Roche panel

Targets (6):
- AURKB (aurora kinase B): Ki 7.94328 nM
- BLK (BLK proto-oncogene, Src family tyrosine kinase): Ki 6.30957 nM
- FLT1 (fms related receptor tyrosine kinase 1): Ki 1.25893 nM
- KDR (kinase insert domain receptor): Ki 7.94328 nM
- KIT (KIT proto-oncogene, receptor tyrosine kinase): Ki 10.0 nM
- NTRK2 (neurotrophic receptor tyrosine kinase 2): Ki 5.01187 nM
